microRNA set: PLAG1
Species: Homo sapiens
Database: miEAA, miRTarBase mature

microRNAs (83):
hsa-miR-4752, hsa-miR-340-5p, hsa-miR-26b-5p, hsa-miR-4643, hsa-miR-4795-3p, hsa-miR-603, hsa-miR-374b-3p, hsa-miR-181b-5p, hsa-miR-646, hsa-miR-664b-5p, hsa-miR-5682, hsa-miR-101-3p, hsa-miR-466, hsa-miR-323a-3p, hsa-miR-16-5p, hsa-miR-889-3p, hsa-miR-190a-3p, hsa-miR-552-5p, hsa-miR-362-3p, hsa-miR-374a-5p, hsa-miR-6833-5p, hsa-miR-569, hsa-miR-29c-3p, hsa-miR-204-5p, hsa-miR-4490,
hsa-miR-188-5p, hsa-miR-23c, hsa-miR-424-5p, hsa-miR-5088-5p, hsa-miR-3934-3p, hsa-miR-98-5p, hsa-miR-574-5p, hsa-miR-3919, hsa-miR-195-5p, hsa-miR-223-5p, hsa-miR-23a-3p, hsa-miR-128-3p, hsa-miR-27a-3p, hsa-miR-503-5p, hsa-miR-181a-5p, hsa-miR-4789-3p, hsa-miR-103a-3p, hsa-miR-126-5p, hsa-miR-4524a-5p, hsa-miR-8485, hsa-miR-17-5p, hsa-miR-6838-5p, hsa-miR-375-3p, hsa-miR-3190-3p, hsa-miR-211-5p,
hsa-miR-6871-3p, hsa-miR-26a-5p, hsa-miR-15a-5p, hsa-miR-497-5p, hsa-miR-144-3p, hsa-miR-6866-3p, hsa-miR-15b-5p, hsa-miR-200a-5p, hsa-miR-6832-3p, hsa-miR-3158-3p, hsa-miR-4774-5p, hsa-miR-130a-5p, hsa-miR-200b-5p, hsa-miR-4524a-3p, hsa-miR-29b-3p, hsa-miR-107, hsa-miR-2053, hsa-miR-5011-5p, hsa-miR-29a-3p, hsa-miR-4446-3p, hsa-miR-767-5p, hsa-miR-545-3p, hsa-miR-4709-3p, hsa-miR-1909-5p, hsa-miR-511-3p,
hsa-miR-6867-5p, hsa-miR-23b-3p, hsa-miR-3941, hsa-miR-4789-5p, hsa-miR-4524b-5p, hsa-miR-8060, hsa-miR-3674, hsa-miR-329-3p
